Organism: Homo sapiens
Source: ChEA3 tissue library, endocrine glands
Content: genes co-expressed with the factor in samples of this tissue

Co-expressed genes (299):
TRMT9B, RALGAPA2, USP54, CDON, SPTLC3, APBB2, SNED1, MAGI1, HECTD4, BCL2, ARID1B, TRAPPC12, CTD-2554C21.2, CAPS2, CHD6, DYNC2I1, CUBN, LRIG1, NEBL, PLEKHH1, KLHL3, NR3C2, MYO5C, RP11-124L9.2, LRIG3,
NAIP, IGSF9B, GOLGB1, PRDM11, ZNF471, DOCK1, BMPR1A, GPRASP3P1, STOX2, SYNE2, AHCYL2, NMNAT1P1, NFIA, RNF144B, ACOT11, KIAA0825, RP11-848G14.5, GLG1, WDR72, KIAA1671, NSD1, MTR, GRHL2, HERC2, CLASP1,
SLC20A2, NTRK2, CFLAR, RAPGEF2, MTERF4, ELMO1, ATP9B, UTRN, PFKFB2, LRP2, CRYBG3, WWOX, ITPR1, CTNND1, HERC1, BLTP1, MYO9A, PCM1, TSHR, TRIM2, ADGRA3, PATJ, STK33, SETX, ERVW-1,
SASH1, SCUBE3, CLUHP3, ZNF736, TRDMT1, FBXO25, CAMK1D, COL4A3, EPHA3, SACK1F, AMY2B, STARD13, TSGA10, LIPG, KY, CEP128, TMEM50B, ZNF571, SORL1, TEX47, VPS13D, SPG11, IQCF3, DNAH7, CCDC85A,
DNM1P47, PTPRB, ARAP2, ITGA9, EPB41L5, KANK1, AFF1, CAPN7, FOCAD, ZNF772, REV1, EFHC1, B4GALNT2, WDR7, PRDM16, CLN5, IFT172, AKAP13, MYCBP2, SPECC1L, NKTR, FGFR2, BIRC6, GLUL, MPPED2,
SBF1, KLF13, ARHGAP31, ITSN2, EFCAB13, DDX17, PRKX, RREB1, NBPF12, PBX1, CMAHP, BAZ2B, RYR2, MATN2, C2CD5, DICER1, GOLGA8N, BOC, HECTD1, LTBP2, LRRC37A2, LRIG2, ALPK1, SORT1, TMT1A,
PLA2R1, DMXL1, RP11-320P11.1, OCLN, KSR1, SPATA6L, TIGD1, KDM4B, KMT2C, TNS1, SORBS2, CPLANE1, CARINH, PAX8, SSR1P1, RP11-403I13.10, DOP1A, KDM4C, IFT88, ABLIM1, RABGAP1L, PARP8, AAK1, KDR, RP11-98J23.1,
RP11-317B17.4, ASAH1, FBXO15, PRKCQ, RABGAP1, PHYKPL, N4BP2L2, NT5C2, RP11-220I1.4, LRP1B, FCRL5, RP11-73M18.11, DNAH6, SLFN11, PRTG, TNRC6B, ZFP62, PDE8B, SETBP1, ZNF804B, FRAS1, AC124312.1, MED13L, FAN1, RUFY3,
BMP2KL, TG, RP11-528A10.2, STXBP5L, CTD-2553L13.7, POLI, MAGI3, IPCEF1, AR, SNRK, SLC26A4, QRICH2, CFAP44, RAPH1, LONP2, CSGALNACT1, UNC13B, CTAGE4, LRRC37A3, ADD3, HLA-DPB2, IRS4, ZNF594, KLHL14, FLT4,
GRIN2C, VSIG10, IYD, INTU, TAF1, VWF, N4BP2, NOPCHAP1, RBMS2, RPS26P21, ST3GAL1, GLCCI1, GIMAP8, ZSCAN30, TARBP1, HYDIN, SZT2, MAP3K1, KAT6B, CBR4, WDR27, HEG1, MCTP2, ZNF84, EFCAB6,
NDUFA3P2, RPL17P17, FAM53B, CICP14, UNC5C, AP000347.2, BBS9, PREX2, CFAP69, SLC1A1, RP11-95J11.1, GTF2I, LRP8, CREBBP, PODXL, GPRASP1, WSCD2, UVSSA, PTPRM, MCF2L, UBE3A, KATNIP, SPARCL1, ZNF33B, RP11-73E6.2,
VPS13C, AXIN2, BMP8B, ADGRL2, COL4A4, DPY19L2, ZNF148, RPS3P7, ABCA10, POGZ, CCDC187, SH3BGRL2, PELI2, ZNF514, FGD6, PAN2, ALDH7A1P1, ZNF354B, RANBP2, BMP7, PTPN21, MYLIP, DCAF8, ZNF250

Transcription factor: GTF2IRD2B (GTF2I repeat domain containing 2B)
